# DEFA1

Organism: Homo sapiens
Source: Harmonizome dataset Pathway Commons Protein-Protein Interactions
Set type: interacting protein
Association: protein-protein associations from low-throughput or high-throughput protein-protein interaction data
Measurement: association by data aggregation

defensin, alpha 1. Defensins are a family of antimicrobial and cytotoxic peptides thought to be involved in host defense. They are abundant in the granules of neutrophils and also found in the epithelia of mucosal surfaces such as those of the intestine, respiratory tract, urinary tract, and vagina. Members of the defensin family are highly similar in protein sequence and distinguished by a conserved cysteine motif. The protein encoded by this gene, defensin, alpha 1, is found in the microbicidal granules of neutrophils and likely plays a role in phagocyte-mediated host defense. Several alpha defensin genes are clustered on chromosome 8. This gene differs from defensin, alpha 3 by only one amino acid. This gene and the gene encoding defensin, alpha 3 are both subject to copy number variation. [provided by RefSeq, Oct 2014] (NCBI Entrez Gene Database, 1667)

Genes (115):
AGGF1, AMBRA1, ANXA1, ARB2A, ART1, C1QB, CBX3, CIZ1, CKB, CREB3L2, CTSG, CTTNBP2NL, DCAF7, DEFA3, DEFA4, DMBT1, DYNC1H1, DYNC1I2, DYNC1LI1, DYNC1LI2, DYNC2I1, DYNC2I2, DYNLL1, DYNLL2, DYNLRB1,
ELANE, EML3, FBXO30, FBXO38, GAPDH, GLCCI1, GPHN, GSK3B, H2AC12, H2AC13, H2AC14, H2AC19, H2AC20, H2AC25, H2AC4, H2AC6, H2AC7, H2AJ, H2BC12, H2BC13, H2BC14, H2BC15, H2BC18, H2BC5, H2BC7,
H2BC9, H4C6, HDAC2, HMMR, IFFO2, IGHA1, IGHG1, IGHG2, IGKC, IGLC1, IGLC2, IGLC6, KANK1, KANK2, KDM1A, KNSTRN, KPNA3, KPNA4, KPNB1, LTF, LYZ, MASTL, MOB4, MORC3, MPO,
MTPAP, NEK9, PDCD10, PFDN1, PFN1, PIGR, PIP, PPP2CA, PPP2CB, PPP2R1A, PRKAR2A, PRTN3, RCOR1, RCOR3, SACK1D, SERPINF2, SKP1, SPAG5, STAT1, STAT2, STK25, STRIP1, STRN, STRN3, STRN4,
TLK1, TLK2, TP53BP1, TRPS1, UBC, YWHAB, YWHAE, YWHAG, YWHAQ, YWHAZ, ZMYM2, ZMYM3, ZMYM4, ZNF16, ZNF609

Link: http://www.ncbi.nlm.nih.gov/gene/1667
